GO term: obsolete vesicle tethering to Golgi
Species: Xenopus tropicalis
Database: Gene Ontology annotations
Description: OBSOLETE. The initial, indirect interaction between a transport vesicle membrane and the membrane of the Golgi. This interaction is mediated by tethering factors (or complexes), which interact with both membranes. Interaction can occur via direct binding to membrane phospholipids or membrane proteins, or via binding to vesicle coat proteins. This process is distinct from and prior fusion.
Identifier: GO:0099041
Aspect: biological process
Evidence codes: IBA biological aspect of ancestor; IEA electronic annotation

Genes annotated directly (3):
- c10h17orf75 (chromosome 10 C17orf75 homolog): acts upstream of or within, IEA | involved in, IBA
- tbc1d23 (TBC1 domain family member 23): involved in, IBA
- fam91a1 (family with sequence similarity 91 member A1): involved in, IBA
